Organism: Homo sapiens
Source: miEAA, miRTarBase mature

microRNAs (12):
hsa-miR-4304, hsa-miR-4303, hsa-miR-1199-5p, hsa-miR-766-3p, hsa-miR-338-3p, hsa-miR-3670, hsa-miR-6751-3p, hsa-miR-4491, hsa-miR-6871-3p, hsa-miR-3065-3p, hsa-miR-4530, hsa-miR-4657

microRNA set: C2orf71
